Organism: Homo sapiens
Source: ChEA3, Enrichr query co-occurrence library
Content: the 300 genes that most often appear with the factor in gene lists submitted for enrichment analysis

Co-occurring genes (298):
CACNA1A, CADPS2, SERPINB8, CNTNAP2, SYT1, RBFOX1, LHFPL3, LPAR1, NELL2, ABTB3, NPTX2, CACNA2D3, ANK1, DLEC1, DCLK1, NRXN1, ERC2, DLGAP1, PTPRD, SH3GL2, MPP2, NCALD, DPP6, ADCY1, PTPRN2,
SYT13, CADPS, NCOA3, CLSTN2, HOOK1, NRXN3, PTP4A3, CDH19, FHOD3, FGF12, GABRB3, CDH13, UNC5D, CTNND2, SLC24A3, CHEK2, LGALS12, ELAVL2, DLGAP2, NTNG2, CDH4, TENM2, RYR2, NTRK2, VSNL1,
EGR1, PLPPR3, VAT1L, SFRP1, KCNMA1, KIT, BHLHE40, DPP10, EPHA4, IGSF21, ELMO1, LGALSL, CHRM3, RGS4, STMN2, DPYSL2, ANKS1B, ESRRG, PXDN, KALRN, TMEM132D, OPCML, NRN1, SORCS3, DAB1,
GAP43, CUX2, SPOCK1, EFNA5, KCNH1, BRINP1, CTNNA2, SORCS1, KCND2, CXXC1, SLIT1, ANK3, RCAN2, GALNTL6, SHANK2, ST6GALNAC5, NEGR1, NRCAM, PHACTR1, COBL, FGF13, CELF4, PCLO, RIMS2, LRIG1,
TENM4, CHGA, SHISA2, KCNJ3, PCSK2, PTPRT, MEIS2, FAT3, TESC, GPR158, TOX, PCDH7, CPNE4, ENOX1, INA, CHD6, RUNX1T1, ATP2B4, MPPED2, BDNF, PLCB1, KIAA1217, NELL1, DUSP6, ATP8A2,
LRP1B, EPHA3, IGFBP5, BCL11A, GRIK5, ADCY2, ROBO2, SLIT2, ETV1, KCNIP4, DGKB, DNER, SORBS2, NPTX1, GABBR2, CADM1, CACNB2, DUSP4, LINGO1, PDPK1, TMEM132B, NMNAT2, LSAMP, MRTFA, PCDHB16,
AMPH, RASL11B, PRICKLE1, SLC8A1, OLFM1, CAMK2B, CHGB, PTPRZ1, HOOK2, CNTN5, NEFL, SV2B, PCDH9, KCNQ5, CACNA2D1, CNTN4, LRRC4C, FXYD6, SGK1, FOS, NCKAP5, TAC1, SLC35F3, ASIC2, GRIN2A,
CDH2, NTM, KIF5C, FZD9, PRMT8, ARPP21, NEFM, RIMS1, LPL, BCL11B, RARB, KIF1A, ENC1, LINGO2, CDK14, GABRA5, SPOCK3, CADM2, SEMA5B, LAMP5, CELF2, EPHA7, TOX3, MEF2C, RAB3C,
PRKCB, NLGN1, EPHA5, RPH3A, SOX5, CA4, HAPLN1, EGLN3, CNTN1, AK5, MYO16, ADGRB3, PLXDC2, AUTS2, CRABP1, HECW1, ADAM28, CAMK1D, SORCS2, CCN2, FREM2, DLGAP3, NCAM1, ADGRV1, NRG3,
SULF1, TINAGL1, RELN, GPRC5B, CSMD1, ITGA9, CDH6, CELSR1, CAMK2N1, LRRTM4, EGR2, EDIL3, CDH18, RGS7, LOXL2, UNC13A, EPHB1, TRHDE, ID4, PCP4, NGEF, KCNJ6, SERPINI1, PLXNA2, DGKI,
NAV2, RPRM, ADGRL2, VSIG2, PDE4D, PCSK1, PPFIA2, SMOC2, PPP2R2B, TENM1, FGFR1, SOX11, FGF14, PPARGC1A, MYT1L, SHISA9, DTNA, SEMA5A, PLXNA4, ADGRL3, CRMP1, PKN1, PNMA2, NALF1, EPAS1,
TAFA1, MYCN, NRSN1, KCNQ3, CBLN2, KCNAB1, HDAC9, STXBP5L, FGF1, CDH8, CNKSR2, KCNB1, NPNT, KCNC2, SEMA6A, RASGRP1, PENK, S100G, SLC6A15, TRIM9, ROBO1, POLR2D, NRG1

Transcription factor: ZMAT4 (zinc finger matrin-type 4)
